Organism: Homo sapiens
Source: Harmonizome dataset GO Biological Process Annotations 2023
Set type: biological process
Association: gene-biological process associations from curated gene annotations
Measurement: association by literature curation

Genes (24):
DLX1, SMAD9, ACVR1, DLX5, ADAMTS12, BMP6, BMP2, HJV, BMPR1B, BMPR2, VSTM2A, ACVRL1, RUNX2, BMPR1A, ACVR2A, BMP4, BMP7, SOX9, PHOX2B, ADAMTS7, TMEM100, SMAD4, SFRP1, GDF2

Gene list: response to BMP
Any process that results in a change in state or activity of a cell or an organism (in terms of movement, secretion, enzyme production, gene expression, etc.) as a result of a bone morphogenetic protein (BMP) stimulus. (Gene Ontology, GO_0071772)
Link: http://amigo.geneontology.org/amigo/term/GO_0071772
